pad (poils au dos)
Drosophila melanogaster, GTRD 18.06

Method: at least one ChIP-seq meta-cluster of the factor in the promoter, -1000 to +100 bp from the transcription start site

Bound genes (504):
tous, lncRNA:CR45533, CG32767, lncRNA:CR45559, CG3734, l(1)G0196, rhea, hppy, lncRNA:CR44206, snk, CG2017, sty, ebo, lncRNA:CR44888, tup, ems, dsd, Ank2, CG33453, CG6299, lncRNA:CR31781, Dys, CG14818, unc-4, CG5674,
GstZ2, lncRNA:CR44904, asRNA:CR45520, Src64B, CG34007, px, trio, Rbp9, CG6497, lncRNA:CR45183, nub, CG9205, Drp1, sp3, Traf4, srp, Cht2, Alg13, Reg-5, Hel25E, MYPT-75D, AANATL2, nAChRalpha7, CG32313, WRNexo,
dac, Sas-4, CG4328, verm, ChT, Psa, CG43736, mir-282, CG44005, CG46318, lncRNA:CR44651, sdt, robo3, CAP, CG8001, SPR, CG45084, Lkb1, pdgy, nebu, Hr3, stwl, plum, Npc2b, asRNA:CR45175,
CG33080, erm, ph-d, CG4025, CG17574, CG42361, mirr, dpr16, Vinc, dpr17, FBgn0028336, E23, Nlg3, amon, ASPP, Dll, Ptx1, shep, CG10126, CG4408, grn, mub, Cyp317a1, serp, CG42360,
CG6908, CG4045, by, Eip63F-1, png, scrib, lncRNA:CR32111, su(f), lncRNA:CR44895, CG5757, Edg84A, Dpit47, lncRNA:CR43718, CG12395, Imp, 140up, H15, disco-r, dpr2, LpR2, CG7378, beat-Ia, msi, lncRNA:CR44230, E5,
CG9331, mir-4985, shd, lncRNA:CR45352, ara, wake, elB, Gem4b, Syt12, svp, CG42540, sw, scat, gfzf, CG34417, cin, SMC1, Lim3, CG7330, lncRNA:CR44539, CG11674, CG31140, CG9588, RpS23, LanB2,
lncRNA:CR45265, salr, cpo, Rab5, lncRNA:CR46003, subdued, Nepl20, CG7692, sds22, lncRNA:CR45564, dhd, rost, Cftr, lncRNA:CR44905, dikar, lncRNA:CR46009, Sclp, lncRNA:CR45582, CG5707, CG5087, Decay, Vsx2, spri, mid, CG3097,
ec, Cdc37, Nepl19, lncRNA:CR46006, Nek2, MESK4, HGTX, CG45060, Pdfr, jp, Lam, cu, trh, nuf, Jabba, Pka-R2, for, su(r), CG6650, CG11892, Prx6b, C3G, gd, CG33116, sick,
snRNA:U5:35D, CG31262, GILT2, Idgf2, PGRP-SD, CG43693, pk, Bicra, Mct1, HDAC6, Msr-110, caup, GATAe, mRpL38, Pcyt1, Hsp68, Dscam1, Indy, Oseg2, cad, CG9328, asRNA:CR44375, Sh3beta, asRNA:CR45104, tsh,
lncRNA:CR45552, Pkc53E, Sur-8, asRNA:CR44512, CG1628, Kal1, CG4707, Hk, BicC, hrg, ttv, CG4198, CG3294, mbl, Ets21C, CG13707, endos, CG11438, Pu, nej, beat-VII, dlg1, Kr, Dh31-R, lncRNA:CR45363,
FBgn0284250, promL, MED15, CG12643, CG10237, Bx, mdy, CG1835, CG32772, msps, CG16762, hth, CG4586, car, bru2, CG5758, QC, oc, RpL17, CG1607, TrxT, Dph4, CG11629, Gmap, PNPase,
ex, KP78a, CG30283, TAF1C-like, mir-308, rdgC, GstT3, Slob, CG7326, chb, Pvf3, Hpf1, zf30C, InR, Dr, RanGAP, CG13373, CG18622, OtopLa, Irk3, Tina-1, Orct, tmod, ND-ASHI, lncRNA:CR46004,
Rap2l, Calx, FBgn0004364, rib, CG5098, Rnp4F, superdeath, Prx6c, ChAT, smash, CG32373, nolo, Coa8, Cln3, CG33143, Oatp74D, zfh1, pum, Kap3, mir-4981, Alk, betaTub97EF, stc, Nup35, skl,
emc, csw, eyg, IA-2, AsnS, CG12128, lncRNA:CR43431, Tsp42El, glob1, ZnT35C, CG2930, GLS, CG31174, inv, Fer2LCH, lncRNA:CR45602, Mtr4, CG14762, Rm62, bic, CG13516, armi, FucTB, RhoGAPp190, lncRNA:CR44833,
CG11257, 5-HT2B, CG6415, zfh2, lncRNA:CR44499, Grip84, bab2, Drgx, CG32473, lncRNA:CR44974, lncRNA:CR45616, fipi, Toll-4, jtb, CG5004, Toll-7, numb, Ork1, Treh, PGRP-LA, Tsp42Eq, aralar1, PKD, eIF5B, snoRNA:Psi28S-1232,
CG4297, CG12278, CG5321, Ance-5, tyf, CG33543, CG2841, Gbeta5, Hmx, RpL39, RluA-1, CG6333, Mctp, CG14053, Lmx1a, mir-287, KrT95D, nemy, stops, bi, Rich, CG34056, bgm, capu, Nepl18,
jus, fkh, GlcT, lncRNA:CR43493, Ac78C, CG2921, axo, Fatp3, lncRNA:CR43126, CG5783, Dscam2, NaCP60E, Vsx1, lncRNA:CR45196, lncRNA:CR45717, pigs, heca, MFS3, CG15529, CG32432, CG13982, Eip74EF, mfr, KP78b, dati,
dao, Dhit, Hexo2, Mad, lncRNA:CR45119, CG9114, heph, CG3376, Ddx1, Sox21b, CG4496, smg, Setd3, Aldh, Nup43, tRNA:Leu-CAA-2-3, wor, DIP-epsilon, Acsf2, Mekk1, Syt1, sv, grim, Best2, 5-HT7,
pod1, dpr3, lncRNA:CR43280, Phyhd1, Tsp42Er, Shrm, Phs, Tsp74F, Tep4, lncRNA:CR44951, D, asRNA:CR43257, Gli, mab-21, wnd, Or88a, Brf, lncRNA:CR44057, CG31431, VAChT, CG13921, wapl, drm, dpr18, CG12402,
ed, Gprk2, Cyp6a15Psi, Pde8, pdm3, klg, CG18262, CG17544, CG1806, CG32115, CG12828, bma, AOX1, CG12581, ovo, CG5273, SLO2, FBgn0259822, SP2353, CG7484, Tusp, Polr2B, CG30158, sr, hb,
CG3919, CG31886, CG3703, asRNA:CR45712
